Organism: Bos taurus
Source: Gene Ontology annotations
Aspect: molecular function
Evidence codes: IBA biological aspect of ancestor; IEA electronic annotation; ISS sequence or structural similarity

Genes annotated directly (3):
- SLC1A7 (solute carrier family 1 member 7): enables, IBA; IEA
- SLC1A3 (solute carrier family 1 member 3): enables, ISS; IBA; IEA
- SLC1A1 (solute carrier family 1 member 1): enables, IBA; IEA; ISS

GO term: glutamate:sodium symporter activity
Enables the transfer of a solute or solutes from one side of a membrane to the other according to the reaction: glutamate(out) + Na+(out) = glutamate(in) + Na+(in).
Identifier: GO:0015501
Synonyms: sodium/excitatory glutamate symporter activity
Parent terms: is a amino acid:sodium symporter activity; is a sodium:dicarboxylate symporter activity
Child terms with annotated genes: high-affinity L-glutamate transmembrane transporter activity (2)
